Organism: Homo sapiens
Source: TISSUES (Jensen lab), knowledge channel; confidence from 1 to 5
Aspect: BrendaTissueOBO

Genes annotated directly (1):
- MYH13 (myosin heavy chain 13): confidence 4, UniProtKB-RC

Term: extraocular muscle
Any of six small voluntary muscles that pass between the eyeball and the orbit and control the movement of the eyeball in relation to the orbit.
Identifier: BTO:0001579
Parent terms: is a head muscle; part of eye
